# positive regulation of late endosome to lysosome transport

Organism: Macaca mulatta
Source: Gene Ontology annotations
Aspect: biological process
Evidence codes: IEA electronic annotation

Any process that activates or increases the frequency, rate or extent of late endosome to lysosome transport.

Genes annotated directly (1):
- STX11 (syntaxin 11): involved in, IEA

Identifier: GO:1902824
Synonyms: up regulation of late endosome to lysosome transport; up-regulation of late endosome to lysosome transport; upregulation of late endosome to lysosome transport
Parent terms: is a regulation of late endosome to lysosome transport; is a positive regulation of vacuolar transport
Regulates: positively regulates late endosome to lysosome transport
